negative regulation of response to external stimulus (GO:0032102)
Drosophila melanogaster, FlyEnrichr library GO Biological Process 2018

Set type: genes annotated to a Gene Ontology biological process

Genes (12):
Dsp1, Jra, krz, p38a, Pli, Pten, puf, Rtca, scny, Stat92E, Ulp1, Usp2
